Organism: Drosophila melanogaster
Source: ChIP-Atlas target genes
Method: ChIP-seq peaks within 1 kb of the transcription start site, averaged over public experiments; at most 1,000 genes are listed

Genes ranked by mean peak score (1000):
Sec24CD, Pomp, kug, ORY, L, Mbs, Diap1, smg, CG5087, CG17065, gus, PRL-1, Mccc1, EndoGI, Acf, fy, emb, CG5708, hfp, Psa, Pfdn5, MCU, sina, msl-3, BBS1,
MFS17, Usp1, regucalcin, CG3638, CG1492, CG7326, Dora, gpp, Dmtn, Spn, Polr2F, CG7126, Polr1E, VhaPPA1-1, Atx2, CG2906, CG14764, His3.3B, myo, Hsp60A, Pcyt1, CG32313, Syx17, Sar1, Tlk,
Rala, sgg, nuf, nan, Socs36E, CG17681, g, VhaSFD, dachs, CheA29a, MAPk-Ak2, CG42699, conu, CG12818, Bruce, Cortactin, AnxB9, mthl3, CG10764, CG43191, 128up, Vha68-2, ppk29, eEF5, Gyf,
robls54B, robl, CG14478, CG5390, CG4968, N, l(1)G0289, CG32679, GATAd, Sox102F, RanBPM, PhKgamma, CG3356, ro, T48, Hsc70-4, hts, CalpA, CG13551, CG1888, CG13784, UQCR-11, CG17883, MFS18, Cyp1,
su(sable), CG31998, Galphai, CG2924, nonA, Lamtor1, CG14183, hang, AnxB11, CG12541, Pp1-87B, NANS, p120ctn, Abl, CG3107, Zmynd8, lva, Syt14, ClC-c, CG9795, CG5235, nemy, Ssadh, klar, BORCS6,
CG15073, raskol, CG8173, alph, CG31041, speck, Obp18a, Rpn9, Hmgcr, Sik3, CG42855, Sf3b2, Mks1, mdu, CG17219, Lrp4, CycD, Bre1, Pldn, CG14135, sra, Bin1, CG9902, Pten, CG44403,
Fur2, mnb, CG6788, Vha55, Snx3, chico, MYPT-75D, pico, Nup205, tun, CG8249, vap, inc, CG14795, CG12698, CaMKII, eIF2A, TER94, CG5674, RNASEK, BTBD9, Atg8a, CheB93a, mRpL13, CG10602,
CG34299, cib, CG42324, CG32267, CG14971, Sirt2, CG4360, MED19, CG7430, dos, sxc, U2af50, PIG-Q, CG30389, COX7AL2, CG10874, Rbfox1, l(3)80Fg, Tpst, CG46311, Mpcp2, CG43246, cyp33, Sin3A, CG34194,
CG10565, Amph, Lac, CG6966, Arl4, cg, Noa36, Hrb98DE, hop, Tim8, Dlg5, CG4970, Rubicon, CG42724, CG10286, CG16865, Adat1, Lamp1, ssh, Nmnat, unc-13, psq, SamDC, CG42788, Sfp24F,
CG15432, CG15431, tud, Prosalpha5, Meltrin, ERp44, CG3632, CG12713, tra2, CG12868, brat, Sod2, Arp53D, Atpalpha, Pfrx, zpg, Rexo5, Nrg, NAT1, CG14322, D19B, CG43293, ClpP, CtsL4, ec,
mRpL45, sfl, Vps8, Sema1a, prage, Adar, Asator, eIF3j, Top2, Rho1, CG8414, CG10026, CanA-14F, CG13014, RpL30, Phb1, Zdhhc8, BCL7-like, stl, RpS19a, Rok, CycB, rno, mri, CG31279,
Fntb, nsl1, c(3)G, Acyp2, gny, Galphaq, CG45086, drongo, a6, aqz, NFAT, CG2691, CG13096, Dpm3, Glut4EF, CG6073, CG34130, CrebB, wit, CG6465, Lk6, upSET, Nprl3, CG31075, RhoU,
Naxe, CG4293, Appl, SmD1, Ptp69D, chn, Ubr1, vtd, Sgt1, PGAP5, Rad23, Cyfip, Fkbp39, mRpL47, Kdm3, CG8176, CG41099, Mdh1, Eb1, Cnot4, ush, Mitf, CG34253, pyd, Eph,
Sxl, syd, Srp9, Cap-G, CG13326, Wdr62, Mcr, CG32264, Bsg, CG5056, stx, ras, Usp7, Slmap, norpA, mRpL33, eIF4G2, CG33111, Ogdh, dod, THADA, Hers, CG3548, ATPsynF, Ythdc1,
CG12010, Secp43, ND-B8, Hml, ATP6AP2, Snx27, ctp, Pp2C1, Zip102B, Rab26, Pc, Nipsnap, Rnf11, CG17683, Maf1, homer, Liprin-alpha, CG30020, Mapmodulin, Ugt316A1, Sfxn2, dnt, CG40228, CG40160, flfl,
Drat, Cyt-b5, Cirl, CG8642, CG42340, CG3918, pod1, C3G, Oat, Hsp23, CG31807, Unc-76, CG16903, mew, cv, anne, PGAP1, CG15742, Trpml, CG42638, CG11360, Tom20, Gabat, Marf1, RpS28a,
Mgat2, Axn, pan, xit, dock, Nf-YC, CG3862, CG18549, cnn, Golgin97, Dsp1, CG9921, CG40045, RpL23A, Ubc7, SMC3, Socs16D, Lnk, Eglp4, CG5382, Polr3F, ash2, Pak, ana2, MrgBP,
Ggamma1, CG13751, Sirt4, EDTP, CG4119, r, Nemp, Ae2, Sap130, ctrip, CG30195, CG2852, mys, fs(1)h, Klp98A, AGBE, CG9003, CG34228, gw, CheB93b, RpS29, Cdc6, lama, rho-7, CG8298,
Scsalpha1, Mfe2, Ziz, Obp28a, TM9SF2, Fs(2)Ket, Pde11, alt, CG7655, CG8861, mtd, Hsc70-3, CG17486, CG46398, Hacd2, cindr, Hr39, CG31626, lola, eIF2gamma, Su(var)3-9, Set, RhoGAP19D, CG1812, HisRS,
Bx, RpS30, c12.2, c12.1, bsk, CG31717, Unc-115a, CG46412, CG33267, CG12054, ATPsynC, mRpS7, Cdk1, CG10365, CG14990, CG12163, Ptp61F, 312, Boot, Tfb1, Arc2, CG4502, PPP4R2r, Cont, CG2887,
AGO2, santa-maria, RhoGAPp190, shi, bel, Imp, CkIalpha, rictor, Vav, CG3065, CG10904, twit, beta4GalT7, RpL22, Sry-delta, CG32452, ArfGAP3, Tis11, sgl, Rab2, Mob4, CG6443, unc-5, Ccdc85, CG44774,
CG2059, CG1677, REPTOR, wuho, Ulp1, Top3beta, NSD, LamC, BOD1, G9a, CG3038, nero, dmpd, CG1910, corolla, ND-24, Ror, Trap1, Bap170, GstO2, Ufd1, NaPi-III, Yod1, CG32756, CG15213,
CG31248, kibra, Tsp42Ee, Tsp42Ed, Hmr, CG2124, mask, Gga, Cdc14, LanB1, CG2017, Tim17b, Abcd3, CG9175, Tgi, Abp1, Ptpmeg2, MSBP, CG15916, trx, Or9a, Neb-cGP, Df31, l(3)80Fj, hppy,
ND-MLRQ, wge, Trf4-1, Ste12DOR, Rop, Ras64B, Sqor, CG12112, ATP8A, CG12547, CG16989, lace, CG7914, CG14194, CG17528, Cisd2, Brd8, eIF3f1, Spf30, Dbp80, Ack, jb, kek5, Fis1, CG12863,
vlc, mrj, CG7798, lectin-22C, Su(dx), RpL41, NaCP60E, HmgD, Tpr2, Men-b, CG6051, zip, uzip, pcs, alc, CG8788, CG44286, spin, Pglym78, CG11882, spirit, CG12065, SkpA, Hmt4-20, CSN6,
CG9515, vas, solo, TfIIS, cno, mRpS11, beta-Man, RpL38, Ns1, CG5676, CG7800, dome, Ubqn, lectin-33A, aub, Dab, Capr, sty, DPCoAC, CG5180, CG1142, udd, Srrm1, Cul4, Sap-r,
RNaseX25, Kif3C, Dyrk3, Cadps, CG32017, foi, GstO1, MEP-1, CG42245, tsr, sei, r-l, dmrt93B, CG13949, dikar, Sema5c, CG46309, betaCOP, ND-49, Indy, Girdin, Ephrin, MnM, Mat1, RIOK2,
GlnRS, EcR, alpha-Cat, Nipped-A, aux, CG31516, p23, RIC-3, Sou, CG12567, Ube3a, CG7600, snRNP-U1-C, gukh, Set2, CG30065, CG1998, AttD, Haspin, CG11109, Arf1, sni, Trxr1, Plp, Or71a,
Gapdh2, ast, S, RpL39, Rap2l, mEFTs, Dhc36C, CycG, tok, Tob, Roe1, Nadk1b, CG13630, Rgk1, CG11961, srp, egl, CG13560, CG10417, UQCR-Q, CG3847, Hsp70Ba, gro, ome, gudu,
CG5149, shot, kek4, pnt, bin3, Iswi, CG33672, Mvk, Sfp26Ad, Nf-YB, Mps1, Gpdh1, CG7523, CG3626, RabGGTa, CG10462, smo, CG17078, CG18766, CG12702, trus, CheA56a, CG30122, Rtnl1, PpV,
CG32301, Rcc1, Crk, GstE12, Eip75B, caps, PlexA, CG14220, CG42354, CG11050, vig, SdhBL, Flacc, CG31637, kcc, Nap1, Pat1, trc, CG32221, alpha-Man-Ia, CG4174, CG2909, CG13380, Ufd4, Sirt1,
DnaJ-H, CG9776, CG14645, mud, PAN3, CG32486, Atox1, Ank, CG9287, ArfGAP1, csw, osa, nmo, Sgt, Pxt, Pop4, BicD, da, su(Hw), bnl, Polr2I, Lrch, CLIP-190, lin-52, Tollo,
CG15771, RpL10, CG10616, mthl14, E(bx), disco-r, Vps16A, TrpRS, skd, l(2)41Ab, wcy, CG4949, tay, l(1)G0320, crm, RpS28b, Fuca, CycT, CG11714, CG5916, Mic26-27, Ssdp, CG7985, AdamTS-A, p38a,
dor, cmet, cana, CG6178, CG34021, Syx16, HERC2, Pym, ci, Phf7, CG9577, dnc, botv, Pi3K68D, Caf1-180, CG43844, CG15117, l(2)SH0834, bdg, Cdk5alpha, sba, CG4594, CG31141, CG5273, nclb,
CG30016, CG30015, Pits, Yeti, rut, Taf1, Dys, CG9304, CG46302, CG40439, Scm, Dh44, lolal, brv3, Pi4KIIIalpha, Fit1, CG14995, kz, fs(1)K10, eas, CG43796, wapl, kud, Zcchc7, CG32161,
Prosap, CG7881, CG4612, Brca2, CG6999, CCT2, Hsp70Bc, CG8036, Pino, CkIIalpha, Ctr9, CG6791, Nt5a, spg, DCTN4-p62, Apc, stai, ytr, gbb, eIF6, Rpp20, COX6B, CG33932, CG18809, l(3)L1231,
Srp54k, Psc, Pep, Mcad, Gen, CG14762, Ank2, alpha4GT1, RpL15, CG8306, Prp40, trbd, dmt, UQCR-14, Sirup, CG7227, ck, Zip99C, Vinc, PolI, CG34133, CG33679, CG14052, CG18278, timeout,
CG9171, CG8490, CG34308, CG31898, AMPdeam, SmD3, Oda, ps, LysS, CG17746, Ranbp16, Pi3K92E, Lrrk, ave, Rpn6, eIF2alpha, RpS21, CG9380, CG43291, CG2991, CG11263, rho, CG30059, arr, FucT6,
mub, CG17544, vari, CG9328, trbl, tko, CG42748, Prosalpha1, Prosalpha1R, CG12822, Atg10, beta-PheRS, RpL7, Ripalpha, Pop1, Mlc-c, Jasper, CG3009, CG15528, CG13917, Fmo-2, rtet, Sec15, Pvr, jumu,
heph, CG2003, rdgB, Pde8, MED21, step, CG1416, Creld, stw, mld, mRpL53, GstS1, CycA, CG33155, aus, CG14414, AGO1, CG7987, CG44094, CG13912, lig, Pdk1, CG17977, FRG1, CG43175

Factor: CG7099 (uncharacterized protein)
